Organism: Mus musculus
Source: miEAA, GO Annotations indirect mature

microRNAs (25):
mmu-miR-124-3p, mmu-miR-124-5p, mmu-miR-139-5p, mmu-miR-146a-3p, mmu-miR-146a-5p, mmu-miR-146b-5p, mmu-miR-16-5p, mmu-miR-181a-5p, mmu-miR-1929-5p, mmu-miR-1958, mmu-miR-199b-3p, mmu-miR-1a-3p, mmu-miR-23b-3p, mmu-miR-26a-5p, mmu-miR-34a-3p, mmu-miR-34a-5p, mmu-miR-34b-5p, mmu-miR-34c-5p, mmu-miR-380-3p, mmu-miR-466f-3p, mmu-miR-466n-3p, mmu-miR-467f, mmu-miR-669m-3p, mmu-miR-7b-5p, mmu-miR-9-5p

microRNA set: inhibition of neuroepithelial cell differentiation (GO:0002085)
